Organism: Homo sapiens
Source: Enrichr library Rummagene signatures
Set type: gene sets mined from supplementary tables of open-access papers
Resource: https://rummagene.com/

Labelled down (14):
LRRC34, NME9, PDK4, STON1-GTF2A1L, TEKT5, MAT1A, DNAH7, CRYM, IFITM10, FMO3, KCNE3, STON1, MYLK, TMEM121

Set: PMC7386311-mmc3.xlsx-VENN DOWN-14 Common Elements In H1N1 And COVID19
Study: PMC7386311
